Cell type: Endothelial cells, bone marrow
Species: Homo sapiens
Database: Human Reference Atlas ASCT+B tables
Located in: Bone marrow
Organ: bone marrow

Gene markers (10):
- CDH5 (cadherin 5)
- EMCN (endomucin)
- FLT1 (fms related receptor tyrosine kinase 1)
- KDR (kinase insert domain receptor)
- LY6S (lymphocyte antigen 6 family member S)
- LYVE1 (lymphatic vessel endothelial hyaluronan receptor 1)
- PDPN (podoplanin)
- PECAM1 (platelet and endothelial cell adhesion molecule 1)
- PROX1 (prospero homeobox 1)
- VWF (von Willebrand factor)

Protein markers (6):
ENG, PECAM1, VWF, FLK1 (VEGFR2), VE-Cadherin, CD34
